Organism: Caenorhabditis elegans
Source: WormEnrichr library Phenotypes WormBase 2018
Set type: genes associated with a phenotype

Genes (13):
ercc-1 lin-61 mrg-1 nth-1 polh-1 polk-1 polq-1 rpa-2 scc-2 ufd-2 xpa-1 xpf-1 xpg-1

Set: DNA repair variant WBPhenotype:0001938
